# AC1LCOK0

Organism: Homo sapiens
Source: Probes & Drugs

Targets (4):
- CTSG (cathepsin G): biochemical pActivity 5.72
- KLK14 (kallikrein related peptidase 14): biochemical pActivity 5.68
- KLK5 (kallikrein related peptidase 5): biochemical pActivity 5.35
- KLK7 (kallikrein related peptidase 7): biochemical pActivity 7.0
